Organism: Gallus gallus
Source: Gene Ontology annotations
Aspect: biological process
Evidence codes: IEA electronic annotation

Genes annotated directly (1):
- JAG1 (jagged canonical Notch ligand 1): involved in, IEA

Further genes annotated to more specific terms (85):
CHD7, LHX1, NOG, LRIG3, DLL1, EFEMP1, IFT122, FBN1, PHACTR4, FBN2, ATF4, SIX3, SAMD7, LOC121107687, WNT3A, WDPCP, SOX12, COL5A1, CRB1, MFAP5, PROX1, EPHB2, MYO3B, TBX2, TBX3,
SDK2, STRA6, ZIC1, SHH, FOXN4, NECTIN3, ZIC3, PROM1, OTOP1, TSPAN12, HDAC1, POU3F4, INTU, CRB2, LRP5, TDRD7, ZHX2, STAT3, LRIG1, MYO6, SOBP, ACHE, WHRN, PDZD7, PAX6,
CLRN2, SIX5, HOXA1, EPHA2, OSR1, SOX11, AGTPBP1, TTC39C, IGF1, PTF1A, KDM2B, NECTIN1, MEGF11, A0A8V0XY91, DZANK1, DSCAML1, TMIE, RORB, TH, TCAP, SDK1, FGF2, GSC, LRIG2, NBL1,
SPARC, DSCAM, THY1, SOX21, TWIST1, HIPK2, KCNQ1, WNT2B, WNT9A, MFAP2

GO term: sensory organ morphogenesis
Morphogenesis of a sensory organ. A sensory organ is defined as a tissue or set of tissues that work together to receive and transmit signals from external or internal stimuli. Morphogenesis is the process in which anatomical structures are generated and organized. Organs are commonly observed as visibly distinct structures, but may also exist as loosely associated clusters of cells that work together to perform a specific function or functions.
Identifier: GO:0090596
Parent terms: is a animal organ morphogenesis; part of sensory organ development
Child terms with annotated genes: ear morphogenesis (34); nose morphogenesis (1); tongue morphogenesis (4); eye morphogenesis (49)
